# Toll like receptor signaling pathway

Organism: Rattus norvegicus
Source: Wikipathways, Enrichment Map gene sets

Genes (79):
Pik3r1 Cd14 Pik3r5 Pik3cd Ripk1 Il12b Map2k3 Akt3 Il12a Fadd Pik3cg Fos Map2k4 Il6 Map2k6 Map3k7 Tollip Tlr7 Lbp Tlr6 Tab2 Mapk8 Cxcl10 Map3k8 Tlr1
Tlr2 Jun Ifna4 Ikbkb Ifnb1 Pik3r2 Map2k7 Ikbke Irf3 Mapk11 Ifnar1 Irak4 Mapk9 Cxcl9 Nfkb1 Mapk12 Ticam2 Ccl4 Cd40 Cd86 Chuk Nfkbia Rela Cd80 Tlr3
Nfkb2 Il1b Mapk13 Akt1 Irf7 Ikbkg Map2k1 Ifna1 Irf5 Mapk10 Akt2 Rac1 Map2k2 Tlr4 Mapk3 Pik3ca Mapk14 Tlr5 Tnf Pik3r3 Traf3 Ccl3 Traf6 Cxcl11 Mapk1
Ly96 Spp1 Ccl5 Tab1

Identifier: WP1309
